Organism: Schizosaccharomyces pombe
Source: PomBase single-locus phenotype annotations

Genes whose perturbation gives this phenotype (2):
- mbx1 (DNA-binding transcription factor, MADS-box Mbx1): mbx1delta (deletion, gel electrophoresis) PMID:15509866
- plo1 (Polo kinase Plo1): plo1-ts35 (unknown, Not assayed or wild type, gel electrophoresis) PMID:12411492

Phenotype: abolished DNA binding at PCB
A molecular function phenotype in which DNA binding at an RNA polymerase II proximal promoter that contains a pombe cell cycle box (PCB) by a gene product does not occur, when a gene or the bound DNA sequence is mutated. The affected gene product may be encoded by the mutated gene, or by a different gene.
Identifier: FYPO:0004936
Synonyms: abolished DNA binding at pombe cell cycle box; abolished RNA polymerase II proximal promoter sequence-specific DNA binding at PCB; abolished RNA polymerase II proximal promoter sequence-specific DNA binding at pombe cell cycle box; RNA polymerase II proximal promoter sequence-specific DNA binding abolished at PCB
Parent terms: is a abolished RNA polymerase II proximal promoter sequence-specific DNA binding
